intracellular membraneless organelle
Xenopus laevis, Gene Ontology annotations

Organized structure of distinctive morphology and function, not bounded by a lipid bilayer membrane and occurring within the cell. Includes ribosomes, the cytoskeleton and chromosomes.

Identifier: GO:0043232
Synonyms: intracellular non-membrane-bounded organelle; intracellular non-membrane-enclosed organelle
Parent terms: is a membraneless organelle; is a intracellular organelle
Child terms with annotated genes: kinetochore (44); chromosome (572); nucleolus (337); lipid droplet (43); centriole (66); spindle (208); ribosome (201); cytoskeleton (1223); chromocenter (2); nuclear body (229); mitochondrial cloud (4); ribonucleoprotein granule (273); mitochondrial nucleoid (15); contractile muscle fiber (94); deuterosome (5); dynein axonemal particle (21)
Aspect: cellular component
Further genes annotated only to more specific terms: 2585
Evidence codes: ISS sequence or structural similarity

Genes annotated directly: is active in, ISS (4):
- fmr1.L (fragile X messenger ribonucleoprotein 1 L homeolog)
- fmr1.S (fragile X messenger ribonucleoprotein 1 S homeolog)
- fxr1.L (FMR1 autosomal homolog 1 L homeolog)
- fxr1.S (FMR1 autosomal homolog 1 S homeolog)
